Organism: Mus musculus
Source: CellMarker 2.0
Tissue: Pancreas
Condition: Pancreatic Cancer

Marker genes (4):
- Il2ra (interleukin 2 receptor, alpha chain): reported as CD25; experiment (PMID 32038621)
- Cd4 (CD4 antigen): experiment (PMID 32038621)
- Foxp3 (forkhead box P3): experiment (PMID 32038621)
- Il7r (interleukin 7 receptor): reported as CD127; experiment (PMID 32038621)

Cell type: Regulatory T(Treg) cell, Pancreas, Pancreatic Cancer
Cell Ontology: CL:0000815
Papers: Deciphering the Crosstalk Between Myeloid-Derived Suppressor Cells and Regulatory T Cells in Pancreatic Ductal Adenocarcinoma. Frontiers in immunology 2020 (PMID 32038621)
